Gene set: Decitabine
Species: Homo sapiens
Database: Enrichr library MAGMA Drugs and Diseases
Set type: genes mapped to variants associated with a trait
Resource: https://github.com/nybell/drugsets/tree/main/DATA/GENESETS

Genes (12):
- ASXL1 (ASXL transcriptional regulator 1)
- DNMT1 (DNA methyltransferase 1)
- DNMT3A (DNA methyltransferase 3 alpha)
- EGFR (epidermal growth factor receptor)
- GMNN (geminin DNA replication inhibitor)
- GSTP1 (glutathione S-transferase pi 1)
- IDH1 (isocitrate dehydrogenase (NADP(+)) 1)
- IL2RA (interleukin 2 receptor subunit alpha)
- KRAS (KRas proto-oncogene, GTPase)
- MUC2 (mucin 2, oligomeric mucus/gel-forming)
- TET2 (tet methylcytosine dioxygenase 2)
- TP53 (tumor protein p53)
